Organism: Mus musculus
Source: TFLink, small-scale evidence

Targets (2):
- Apoa4 (apolipoprotein A-IV): inferred by curator [TRRUST]; PMID 22209087, 29087512
- Herpud1 (homocysteine-inducible, endoplasmic reticulum stress-inducible, ubiquitin-like domain member 1): inferred by curator [TRRUST]; PMID 16940180, 29087512

Transcription factor: Creb3 (cAMP responsive element binding protein 3)
